Organism: Drosophila melanogaster
Source: FlyEnrichr library GO Biological Process GeneRIF Predicted zscore
Set type: genes predicted for the term from their co-expression with genes already linked to it

Genes (35):
18w, AGO1, B-H1, chn, Cip4, crb, CtBP, dlp, EcR, ed, Eph, Ephrin, exd, fz, heph, Inx2, Lrrk, Mad, Nrx-IV, numb, PlexA, PlexB, psq, pyd, sdk,
Sema2b, shg, sinu, sn, Sxl, ths, tkv, Traf6, vari, wnd

Gene set: brain morphogenesis (GO:0048854)
